Organism: Homo sapiens
Source: MSigDB 2026.2.Hs, Human Phenotype Ontology

Members (214):
MED12, MTOR, EDARADD, GJA1, PERP, RRAS, KAT6B, ZFX, NAGLU, TMEM147, AFF4, FOCAD, RAG1, RMRP, SIN3B, SGSH, SUOX, CDH3, TRPS1, WNT10A, EZH2, ERCC2, SLC7A7, ATAD3A, TGM3,
PQBP1, KRT86, SPINK5, SATB2, OSTM1, TTC5, CBL, KRAS, SLC25A24, RPL21, MAP2K2, OCRL, PADI3, MAP2K1, ATP6V1A, EBP, HRAS, TINF2, CILK1, TRIM8, RASA2, CLCN7, SON, PLOD3, EDA,
NECTIN1, OFD1, GTF2H5, MPV17, YWHAZ, CCDC47, CSTB, HRURF, PORCN, ERCC3, PYCR1, TSHZ3, DSP, SMARCA2, GNS, DPYSL5, RAF1, UBR5, BCL11A, BCS1L, SMAD4, GATAD2B, KRT6B, KRT1, RPS23,
BRAF, DBR1, KANK2, LIPH, ASL, PTPN11, ALX4, EFNB1, ALMS1, IKBKG, SUMF1, SIN3A, HGSNAT, SOS2, NRAS, NOTCH3, LPAR6, RPS6KA3, GNB2, SCUBE3, REL, USP9X, WBP4, AHCY, NOTCH2,
DCLRE1C, TRNT1, DYM, ERCC6, IFT140, ITPR3, RIT1, NFIX, GJB6, KCTD1, TCHH, HECTD4, MSX1, H4C5, ATP6V0A2, TM2D3, SVBP, KRT71, CERT1, KANSL1, PHGDH, JUP, MRAS, LZTR1, TWIST2,
ZMPSTE24, CARS1, AARS1, DCAF17, CHD6, SREBF1, TARS1, GUSB, CDSN, ADAM17, TNFSF11, COL3A1, CDK13, RNF113A, HPD, RLIM, TMCO1, DEAF1, IFT43, SHOC2, EPS8L3, KREMEN1, CBS, NECTIN4, BCKDK,
FEM1B, SKIC2, NSD1, SMARCAL1, ARID1B, NBAS, SUZ12, GTF2E2, HEATR3, SEC23A, GTPBP2, IFT122, TP63, ATP7A, TRMT10A, DSC2, KRT85, DSG4, SPRED2, HR, TCIRG1, PPP1R15B, TUFT1, VPS33A, PIGL,
CTC1, KRT17, GAN, ITGA3, HNRNPH2, ERCC8, PPP1CB, BRF1, SOS1, C18orf32, ABCD1, ATP6V1E1, KRT74, MPLKIP, RNU4ATAC, PCNT, KRT25, WDR35, NAA10, DSG2, PRR12, PPP1R13L, KRT83, PUM1, RAG2,
SKIC3, PTEN, GNPTAB, RIPK4, XPO1, PTBP1, FLNA, GTPBP1, KRT81, RRAS2, SNX10, SEL1L, EDAR, ST14

Set: HP_ABNORMALITY_OF_HAIR_TEXTURE
Abnormality of hair texture. An abnormality of the texture of the hair. [https://orcid.org/0000-0002-0736-9199]
Exact source: HP:0010719
